Familial Hypophosphatemic Rickets
Homo sapiens, Enrichr library DisGeNET

Set type: genes associated with a disease
Resource: https://www.disgenet.org

Genes (27):
- RELB (RELB proto-oncogene, NF-kB subunit)
- BGLAP (bone gamma-carboxyglutamate protein)
- ENPP1 (ectonucleotide pyrophosphatase/phosphodiesterase 1)
- MEPE (matrix extracellular phosphoglycoprotein)
- PHEX (phosphate regulating endopeptidase X-linked)
- CLCN5 (Cl-/H+ antiporter 5)
- SERPINF1 (serpin family F member 1)
- HNRNPC (heterogeneous nuclear ribonucleoprotein C)
- ACTB (actin beta)
- AVPR2 (arginine vasopressin receptor 2)
- VDR (vitamin D receptor)
- CYP27B1 (cytochrome P450 family 27 subfamily B member 1)
- RAPGEF5 (Rap guanine nucleotide exchange factor 5)
- COX8A (cytochrome c oxidase subunit 8A)
- TNF (tumor necrosis factor)
- APELA (apelin receptor early endogenous ligand)
- FAM20C (FAM20C golgi associated secretory pathway kinase)
- DMP1 (dentin matrix acidic phosphoprotein 1)
- IL17A (interleukin 17A)
- SLC34A3 (solute carrier family 34 member 3)
- CYP24A1 (cytochrome P450 family 24 subfamily A member 1)
- FGF23 (fibroblast growth factor 23)
- PTH (parathyroid hormone)
- PTRH1 (peptidyl-tRNA hydrolase 1 homolog)
- FGF2 (fibroblast growth factor 2)
- IFNG (interferon gamma)
- POTEF (POTE ankyrin domain family member F)
